GO term: WICH complex
Species: Rattus norvegicus
Database: Gene Ontology annotations
Description: An ISWI complex that contains an ATPase subunit of the ISWI family (specifically SNF2H in mammals, which contain two ISWI homologs) and WSTF (Williams Syndrome Transcription Factor). WICH plays roles in regulation of RNAP I and III transcription and in DNA replication and repair.
Identifier: GO:0090535
Parent terms: is a ISWI-type complex
Aspect: cellular component
Evidence codes: IBA biological aspect of ancestor; IEA electronic annotation; ISO sequence orthology

Genes annotated directly (2):
- Baz1b (bromodomain adjacent to zinc finger domain, 1B): part of, IEA; IBA; ISO
- Smarca5 (SNF2 related chromatin remodeling ATPase 5): part of, IEA; ISO
